Organism: Homo sapiens
Source: Harmonizome dataset Pathway Commons Protein-Protein Interactions
Set type: interacting protein
Association: protein-protein associations from low-throughput or high-throughput protein-protein interaction data
Measurement: association by data aggregation

Genes (19):
- TRAF6 (TNF receptor associated factor 6)
- PSMD6 (proteasome 26S subunit, non-ATPase 6)
- PKM (pyruvate kinase M1/2)
- APP (amyloid beta precursor protein)
- WIPF2 (WAS/WASL interacting protein family member 2)
- SRP19 (signal recognition particle 19)
- ATP6V1H (ATPase H+ transporting V1 subunit H)
- TAF1 (TATA-box binding protein associated factor 1)
- UBLCP1 (ubiquitin like domain containing CTD phosphatase 1)
- RAD23B (RAD23 nucleotide excision repair protein B)
- SQSTM1 (sequestosome 1)
- UBC (ubiquitin C)
- MAX (MYC associated transcriptional regulator X)
- IKBKG (inhibitor of nuclear factor kappa B kinase regulatory subunit gamma)
- RIPK1 (receptor interacting serine/threonine kinase 1)
- TNFAIP3 (TNF alpha induced protein 3)
- TOMM34 (translocase of outer mitochondrial membrane 34)
- LRRK2 (leucine rich repeat kinase 2)
- UBA52 (ubiquitin A-52 residue ribosomal protein fusion product 1)

Gene set: ZFAND5
zinc finger, AN1-type domain 5.  (NCBI Entrez Gene Database, 7763)
Link: http://www.ncbi.nlm.nih.gov/gene/7763
